Disease: Schnitzler syndrome
Species: Rattus norvegicus
Database: Rat Genome Database disease ontology annotations
Description: A hypersensitivity reaction type IV disease that is characterized by chronic urticarial rash and monoclonal IgM gammopathy, has symptom rash, intermittent fever, arthralgia, and lymphadenopathy.
Identifier: DOID:4371
Parent terms: is a hypersensitivity reaction type IV disease; is a monoclonal gammopathy of uncertain significance
Evidence codes: ISO sequence orthology

Genes annotated directly (2):
- Il1a (interleukin 1 alpha): ISO PMID:1831824
- Il1rn (interleukin 1 receptor antagonist): ISO from CTD PMID:16096327 | susceptibility, ISO PMID:16096327
